Organism: Homo sapiens
Source: ChEA3 tissue library, fibroblast
Content: genes co-expressed with the factor in samples of this tissue

Co-expressed genes (300):
TSC22D1 RP11-46I8.1 USP44 PLCH1 SORL1 P2RY1 UNC5D SNRPN WSCD1 NELL2 MAP7 NFE2L3 ESRP1 TMEM132B TET1 ATF7IP CXADR CD24 LIN28B FAM169A LSM5 RP11-301M17.1 CEBPZ FZD3 GRID2
SALL2 JARID2 JMJD1C TRIM71 TERF1 GABRB3 SINHCAF ZNF608 PHLDA1 L1TD1 HTR7 LIN28A LRBA HOMER1 PROKR1 NKAIN1 TC2N FNBP1L PROM1 TXLNG STRBP FREM2 FXYD6 TMEM151B NUDT21
AIF1L CCDC88C UNC13A CECR2 INTS8 MAL2 IQGAP2 TRIM24 SEPHS1 RGS17 BEND4 TTC9 SEPTIN3 SALL4 MYCN SCG3 TUNAR PTPRZ1 ADD2 PHC1 GPM6B CRIP3 PTPRD CRIPTO GRK3
IGSF21 PLA2G3 GLDC IGF2BP3 TEX15 HMGCR FGFBP3 ETV4 NR6A1 UGP2 KIF21B RP11-255H23.2 KLKB1 IGF2BP1 CRMP1 ZFP42 WNK3 LRRN1 DGKK SMARCA5 CAMKV F11R N4BP3 CDS1 ADGRV1
XKR7 CHD7 ZNF423 NLGN4X IL17RD RIMS4 POLR3G ZNF770 CHST4 FHIP1A ST6GALNAC3 HDAC2 AZIN1 AASS SEMA6A ACVR2B MED12L RP11-795H16.2 KDM6A PIM2 ATP8A1 KDF1 HOOK1 LCK TMEM125
SLC7A3 ZNF462 KDR POU2F1 PCDHAC1 SET PAK1 VRTN VASH2 AGPAT5 KCNQ2 PRKCQ PPP1CC ALMS1 VWDE DENND1C GALNT17 AK6 FGFR2 CNMD CCND2 KLHDC7A SYT1 TAFA4 TDRP
PELI1 FAT3 INPP5F CACNA1B EPHA1 CRABP1 GPR139 NAP1L2 BNIP3P9 RP11-23F23.3 IGSF9B KIF1A ADAM22 ARHGAP42 G3BP2 NECTIN1 CGNL1 SYT6 RMND5A PREX2 HSD17B4 LRIG1 ARL5B CALB1 KCNK5
PROKR2 MEX3A TUBB2B PCDH1 GCNT2 PHF21B KDM5B VANGL2 SPRY4 B3GAT1 AP1S2 ENTREP1 UGT3A2 RP5-862P8.2 RPL23AP52 LRRC8B IGSF3 TCEAL2 UBE2G1 AP1M2 ZDHHC22 NRXN1 RYR2 CBLC LYPLA1
XPR1 HNRNPC HLA-DPB2 EPB41L4B STK26 LRP8 KDM1A HCN4 VSNL1 CD58 SYT4 RRM2B RASL11B SSB HMGB3 PIPOX MYEF2 PPP1R16B JPH1 HSD11B2 NLK GULP1 CLDN6 COBL ADCY2
SYT2 GFPT2 GRIP1 JADE1 KIF21A ST6GAL1 PDZD4 ADGRL3 ADCY1 RAB3C CAPRIN1 C13orf42 RESF1 MATR3 MDN1 STOX2 RCOR2 PHF3 SLC16A1 AFDN GPRIN2 CORO2A TACR3 RAB39B CBX2
NUDT10 HMGA1 PDE7A ZNF146 DSG2 CGN PNRC2 NANOG ADGRL2 SRP9 ZMYM2 DUSP16 MAPK6 DNAAF2 SMARCAD1 CDH1 PPM1E IGSF9 LHFPL4 DCAF12L1 AQP4 RBM47 RP11-573D15.1 FAM131B ZNF121
SLC38A1 NLN SNN ITGA6 OGDHL PHLPP1 N4BP2 RP1-102E24.1 ARHGAP12 GRIK5 ARHGAP19 ARFGEF3 KIF2A NAP1L3 EPCAM PDP1 CDH3 PRKCB EPHX3 IGDCC3 PPP2R2B ZNF184 RP11-78F17.3 SPINT1 FGF19

Transcription factor: ETV1 (ETS variant transcription factor 1)
